GO term: nucleoside diphosphate kinase activity
Species: Mus musculus
Database: Gene Ontology annotations
Description: Catalysis of the reaction: ATP + nucleoside diphosphate = ADP + nucleoside triphosphate.
Identifier: GO:0004550
Synonyms: nucleoside-diphosphate kinase activity
Parent terms: is a phosphotransferase activity, phosphate group as acceptor; is a nucleobase-containing compound kinase activity
Aspect: molecular function
Evidence codes: IBA biological aspect of ancestor; IDA direct assay; IEA electronic annotation; ISO sequence orthology; ISS sequence or structural similarity

Genes annotated directly (11):
- Ak1 (adenylate kinase 1): enables, IEA; ISS; ISO
- Ak8 (adenylate kinase 8): enables, IEA; ISS; ISO
- Ak9 (adenylate kinase 9): enables, IEA; IBA; ISO
- Cmpk1 (cytidine/uridine monophosphate kinase 1): enables, IEA; ISS; ISO
- Nme1 (NME/NM23 nucleoside diphosphate kinase 1): enables, IEA; ISS; ISS (has input UDP(3-); has output UTP(4-)); ISS (has input dTDP(3-); has output dTTP(4-)); 4 more
- Nme2 (NME/NM23 nucleoside diphosphate kinase 2): enables, IDA (has input GDP(3-); has output GTP(4-)) PMID:1325378; IEA; ISS; ISS (has input dTDP(3-); has output dTTP(4-)); 3 more
- Nme3 (NME/NM23 nucleoside diphosphate kinase 3): enables, IDA PMID:22438820; IEA; ISS (has input dTDP(3-); has output dTTP(4-)); IBA; 1 more
- Nme6 (NME/NM23 nucleoside diphosphate kinase 6): enables, IEA; IBA; ISO
- Nme7 (NME/NM23 family member 7): enables, IEA
- Nme9 (NME/NM23 family member 9): enables, IEA
- Pck1 (phosphoenolpyruvate carboxykinase 1, cytosolic): enables, ISO

Genes annotated directly: enables, IEA; ISS; IBA; ISO (5):
Cmpk2, Ak5, Ak4, Nme4, Ak7

Shown not to apply (1):
- Nme5 (NME/NM23 family member 5): enables, ISS
